Structure: somatic gonad precursor
Species: Caenorhabditis elegans
Database: Alliance of Genome Resources curated wild-type expression
Description: any of two cells that generate all somatic tissues of the gonad proper (i.e. ovary or testis ) and genital ducts (e.g. uterus, vas deferens).
Identifier: WBbt:0007854
Parent terms: is a blast cell; part of gonadal primordium
Child terms with annotated genes: Z4 (52); Z1 (52)

Genes expressed here (9):
- arg-1 (Delta-like protein): (Nematoda Life Stage, in situ reporter) PMID:24402584
- ehn-3 (Zinc finger protein ehn-3): (Nematoda Life Stage, in situ reporter) PMID:20026024
- fkh-6 (Forkhead transcription factor fkh-6): (L1 larva Ce, in situ reporter) PMID:16198291
- gvd-1 (Mediator of RNA polymerase II transcription subunit 21): (L2 larva Ce, in situ reporter) PMID:37310364; (L1 larva Ce, in situ reporter) PMID:37310364; 1 more
- lin-10 (Protein lin-10): (L3 larva Ce, expression assay) PMID:33526581
- lin-7 (Protein lin-7 homolog): (L3 larva Ce, expression assay) PMID:33526581
- nhr-111 (Nuclear hormone receptor family member nhr-111): (Nematoda Life Stage, in situ reporter) PMID:22690911
- rnr-1 (Ribonucleoside-diphosphate reductase large subunit): (L1 larva Ce, in situ reporter) PMID:16198291
- tra-1 (Sex-determining transformer protein 1): (Nematoda Life Stage, immunohistochemistry) PMID:15294864

Further genes annotated to more specific terms (47):
nhr-25, lag-2, inx-21, F52D2.7, inx-9, egl-27, pes-1, K03B8.8, mig-5, dsh-2, mnp-1, sdz-1, ife-4, tag-77, mir-237, lin-28, prps-1, daf-12, ect-2, gem-1, gem-4, ckb-3, mig-6, mir-84, hlh-2,
mig-2, wdr-5.1, inx-8, cki-1, R11A5.3, mdl-1, inx-14, dgn-1, pix-1, gon-14, mdf-1, inx-22, egl-43, cgef-1, ceh-8, hnd-1, mcm-4, unc-39, swt-3, catp-6, lin-26, mig-38
